Organism: Homo sapiens
Source: Gene Ontology annotations
Aspect: molecular function
Evidence codes: IBA biological aspect of ancestor; IPI physical interaction; TAS traceable author statement

Genes annotated directly (5):
- DBI (diazepam binding inhibitor, acyl-CoA binding protein): enables, TAS PMID:3020548
- TSPOAP1 (TSPO associated protein 1): enables, IPI with TSPO PMID:9915832; IBA
- RIMBP3B (RIMS binding protein 3B): enables, IBA
- RIMBP3 (RIMS binding protein 3): enables, IBA
- RIMBP3C (RIMS binding protein 3C): enables, IBA

GO term: benzodiazepine receptor binding
Binding to a peripheral benzodiazepine receptor (PBR).
Identifier: GO:0030156
Parent terms: is a signaling receptor binding
